non-syndromic X-linked intellectual disability 30
Xenopus tropicalis, Alliance of Genome Resources disease annotations

A non-syndromic X-linked intellectual disability characterized by moderate to severe intellectual disability that has material basis in hemizygous mutation in the PAK3 gene on chromosome Xq23.

Identifier: DOID:0112051
Synonyms: INTELLECTUAL DISABILITY, X-LINKED 30; MRX30; MRX47; XLID30; X-linked intellectual developmental disorder 30; X-linked mental retardation 30
Parent terms: is a non-syndromic X-linked intellectual disability; is a X-linked recessive disease
Evidence codes: IEA electronic annotation

Associated genes (1):
- pak3 (p21 protein (Cdc42/Rac)-activated kinase 3): implicated via orthology, IEA based on PAK3 (Hsa), Pak3 (Mmu)
